# bradyopsia 1

Organism: Homo sapiens
Source: Rat Genome Database disease ontology annotations
Evidence codes: IAGP association of genotype and phenotype

A braydopsia that has material basis in homozygous or compound heterozygous mutation in the RGS9 gene on chromosome 17q24.

Genes annotated directly (1):
- RGS9 (regulator of G protein signaling 9): IAGP from OMIM; IAGP from ClinVar PMID:11262419; IAGP from ClinVar PMID:25741868; 1 more

Identifier: DOID:0070363
Synonyms: PERRS1; prolonged electroretinal response suppression 1; RGS9-RELATED CONDITION; RGS9-RELATED DISORDERS
Parent terms: is a bradyopsia
